GO term: taurine metabolic process
Species: Gallus gallus
Database: Gene Ontology annotations
Description: The chemical reactions and pathways involving taurine (2-aminoethanesulfonic acid), a sulphur-containing amino acid derivative important in the metabolism of fats.
Identifier: GO:0019530
Synonyms: taurine metabolism
Parent terms: is a alkanesulfonate metabolic process
Child terms with annotated genes: taurine biosynthetic process (3)
Aspect: biological process
Evidence codes: IEA electronic annotation

Genes annotated directly (1):
- PTER (phosphotriesterase related): involved in, IEA

Further genes annotated to more specific terms (3):
- CDO1 (cysteine dioxygenase type 1)
- CSAD (cysteine acid decarboxylase)
- ADO (2-aminoethanethiol dioxygenase)
